PKN2
Homo sapiens, Enrichr library BioPlex 2017

Set type: proteins that physically interact with the named protein or belong to its complex
Resource: http://bioplex.hms.harvard.edu/

Genes (12):
- LGALS7 (galectin 7)
- CAMKV (CaM kinase like vesicle associated)
- DEF8 (differentially expressed in FDCP 8 homolog)
- TGFBR2 (transforming growth factor beta receptor 2)
- PPIAL4G (peptidylprolyl isomerase A like 4G)
- RHOA (ras homolog family member A)
- CETN1 (centrin 1)
- DFFB (DNA fragmentation factor subunit beta)
- GOPC (golgi associated PDZ and coiled-coil motif containing)
- HAVCR2 (hepatitis A virus cellular receptor 2)
- FRMPD2 (FERM and PDZ domain containing 2)
- ZNF785 (zinc finger protein 785)
